Organism: Homo sapiens
Source: Harmonizome dataset LINCS KinomeScan Kinase Inhibitor Targets
Set type: small molecule
Association: kinase-small molecule associations by percent inhibition of kinase by small molecule
Measurement: chemical bioactivity

Genes (66):
- SLK (STE20 like kinase)
- CDK7 (cyclin dependent kinase 7)
- CDK5 (cyclin dependent kinase 5)
- SRC (SRC proto-oncogene, non-receptor tyrosine kinase)
- MAPK15 (mitogen-activated protein kinase 15)
- ULK2 (unc-51 like autophagy activating kinase 2)
- ULK1 (unc-51 like autophagy activating kinase 1)
- CLK4 (CDC like kinase 4)
- PAK5 (p21 (RAC1) activated kinase 5)
- CLK1 (CDC like kinase 1)
- NTRK2 (neurotrophic receptor tyrosine kinase 2)
- PIM3 (Pim-3 proto-oncogene, serine/threonine kinase)
- CSNK2A2 (casein kinase 2 alpha 2)
- BLK (BLK proto-oncogene, Src family tyrosine kinase)
- HCK (HCK proto-oncogene, Src family tyrosine kinase)
- CSNK1G3 (casein kinase 1 gamma 3)
- PIM2 (Pim-2 proto-oncogene, serine/threonine kinase)
- CDK2 (cyclin dependent kinase 2)
- NUAK2 (NUAK family kinase 2)
- TAOK1 (TAO kinase 1)
- MERTK (MER proto-oncogene, tyrosine kinase)
- HIPK2 (homeodomain interacting protein kinase 2)
- PAK4 (p21 (RAC1) activated kinase 4)
- CSNK2A1 (casein kinase 2 alpha 1)
- ROCK2 (Rho associated coiled-coil containing protein kinase 2)
- ULK3 (unc-51 like kinase 3)
- PAK6 (p21 (RAC1) activated kinase 6)
- CLK2 (CDC like kinase 2)
- GRK7 (G protein-coupled receptor kinase 7)
- LCK (LCK proto-oncogene, Src family tyrosine kinase)
- SBK1 (SH3 domain binding kinase 1)
- CDK16 (cyclin dependent kinase 16)
- HIPK4 (homeodomain interacting protein kinase 4)
- MAP4K2 (mitogen-activated protein kinase kinase kinase kinase 2)
- NTRK1 (neurotrophic receptor tyrosine kinase 1)
- AXL (AXL receptor tyrosine kinase)
- CDK3 (cyclin dependent kinase 3)
- FLT3 (fms related receptor tyrosine kinase 3)
- HIPK3 (homeodomain interacting protein kinase 3)
- CDK15 (cyclin dependent kinase 15)
- CSNK1E (casein kinase 1 epsilon)
- PAK3 (p21 (RAC1) activated kinase 3)
- CDK18 (cyclin dependent kinase 18)
- STK33 (serine/threonine kinase 33)
- STK32B (serine/threonine kinase 32B)
- MAP3K3 (mitogen-activated protein kinase kinase kinase 3)
- LATS2 (large tumor suppressor kinase 2)
- TAOK2 (TAO kinase 2)
- STK17B (serine/threonine kinase 17b)
- ROCK1 (Rho associated coiled-coil containing protein kinase 1)
- HIPK1 (homeodomain interacting protein kinase 1)
- NTRK3 (neurotrophic receptor tyrosine kinase 3)
- IRAK1 (interleukin 1 receptor associated kinase 1)
- CDK14 (cyclin dependent kinase 14)
- CDK17 (cyclin dependent kinase 17)
- ALK (ALK receptor tyrosine kinase)
- YES1 (YES proto-oncogene 1, Src family tyrosine kinase)
- NUAK1 (NUAK family kinase 1)
- DAPK3 (death associated protein kinase 3)
- FGR (FGR proto-oncogene, Src family tyrosine kinase)
- PAK2 (p21 (RAC1) activated kinase 2)
- PKN1 (protein kinase N1)
- MELK (maternal embryonic leucine zipper kinase)
- MAP3K9 (mitogen-activated protein kinase kinase kinase 9)
- DCLK1 (doublecortin like kinase 1)
- SIK1 (salt inducible kinase 1)

Set: CGP74514A
